Organism: Drosophila melanogaster
Source: FlyEnrichr library GO Biological Process GeneRIF Predicted zscore
Set type: genes predicted for the term from their co-expression with genes already linked to it

Genes (67):
Girdin, TppII, Dcr-1, feo, woc, PolH, asp, lin, pds5, Capr, mu2, slpr, Grip71, Sym, btz, elg1, Nup358, hop, Wdr24, Orc4, Ranbp21, yem, raptor, Naa15-16, bin3,
Blm, POSH, Rbf, gwl, Grip84, nito, Mcm2, Cenp-C, Sas-4, E(bx), G9a, Polr2A, east, Brca2, Pcl, Etl1, H, gammaTub37C, Prat, PolD1, CycE, srl, Nup154, Su(z)12, dx,
Bap170, Acf, wisp, Hira, rig, spd-2, rictor, msk, mus101, hang, msl-1, dom, del, Nup153, Marcal1, NSD, eIF4E1

Set: DNA replication-independent nucleosome assembly (GO:0006336)
